# multimeric ribonuclease P complex

Organism: Canis lupus familiaris
Source: Gene Ontology annotations
Aspect: cellular component
Evidence codes: IBA biological aspect of ancestor; IEA electronic annotation

A ribonuclease P complex that generally contains a single RNA molecule and several protein molecules. Examples of this complex are found in Archaeal species.

Genes annotated directly (3):
- RPP40 (ribonuclease P/MRP subunit p40): part of, IBA; IEA
- RPP38 (ribonuclease P/MRP subunit p38): part of, IBA; IEA
- POP5 (POP5 homolog, ribonuclease P/MRP subunit): part of, IBA; IEA

Genes annotated directly: part of, IEA (4):
- RPP30 (ribonuclease P/MRP subunit p30)
- POP7 (POP7 homolog, ribonuclease P/MRP subunit)
- POP1 (POP1 homolog, ribonuclease P/MRP subunit)
- RPP25 (ribonuclease P and MRP subunit p25)

Identifier: GO:0030681
Synonyms: multimeric RNase P complex
Parent terms: is a ribonuclease P complex
Child terms with annotated genes: nucleolar ribonuclease P complex (7)
